Organism: Rattus norvegicus
Source: Gene Ontology annotations
Aspect: biological process
Evidence codes: ISO sequence orthology

Genes annotated directly (1):
- Hsp90ab1 (heat shock protein 90 alpha family class B member 1): involved in, ISO

Further genes annotated to more specific terms (5):
Clec4m Gas6 Grm1 Ace2 Lrrc15

GO term: virion attachment to host cell
The process by which a virion protein binds to molecules on the host cellular surface or host cell surface projection.
Identifier: GO:0019062
Synonyms: viral absorption
Parent terms: is a adhesion of symbiont to host cell; part of viral life cycle
Child terms with annotated genes: receptor-mediated virion attachment to host cell (5)
